Set: c1s
Organism: Homo sapiens
Source: Harmonizome dataset GeneRIF Biological Term Annotations
Set type: biological term
Association: gene-biological term associations from literature-supported statements describing functions of genes
Measurement: association by literature curation
complement component 1, s subcomponent. This gene encodes a serine protease, which is a major constituent of the human complement subcomponent C1. C1s associates with two other complement components C1r and C1q in order to yield the first component of the serum complement system. Defects in this gene are the cause of selective C1s deficiency. [provided by RefSeq, Mar 2009] (NCBI Entrez Gene Database, 716)

Genes (5):
- C2 (complement C2)
- C1S (complement C1s)
- SERPING1 (serpin family G member 1)
- C1R (complement C1r)
- C4A (complement C4A (Chido/Rodgers blood group))
